Organism: Gallus gallus
Source: Gene Ontology annotations
Aspect: molecular function
Evidence codes: IEA electronic annotation

Genes annotated directly (1):
- IL22RA2 (interleukin 22 receptor subunit alpha 2): enables, IEA

GO term: interleukin-22 binding
Binding to interleukin-22.
Identifier: GO:0042017
Synonyms: IL-22 binding
Parent terms: is a cytokine binding
